Organism: Mus musculus
Source: Gene Ontology annotations
Aspect: biological process
Evidence codes: IBA biological aspect of ancestor; IEA electronic annotation; ISO sequence orthology; ISS sequence or structural similarity

Genes annotated directly (2):
- Mcm6 (minichromosome maintenance complex component 6): involved in, IBA
- Pcna (proliferating cell nuclear antigen): involved in, ISS; IEA; ISO

Further genes annotated to more specific terms (15):
- Brca2 (breast cancer 2, early onset)
- Cdt1
- Lig1 (ligase I, DNA, ATP-dependent)
- Tk1 (thymidine kinase 1)
- Recql5 (RecQ protein-like 5)
- Rad51 (RAD51 recombinase)
- Cdk1 (cyclin dependent kinase 1)
- Cdc45 (cell division cycle 45)
- Cdk2 (cyclin dependent kinase 2)
- Mcm4 (minichromosome maintenance complex component 4)
- Mcm3 (minichromosome maintenance complex component 3)
- Pola1 (polymerase (DNA directed), alpha 1)
- Fzr1 (fizzy and cell division cycle 20 related 1)
- Mcm2 (minichromosome maintenance complex component 2)
- Gins1 (GINS complex subunit 1)

GO term: mitotic DNA replication
Any nuclear DNA replication that is involved in a mitotic cell cycle.
Identifier: GO:1902969
Synonyms: DNA replication involved in S phase involved in mitotic cell cycle; DNA replication involved in S-phase involved in mitotic cell cycle; mitotic cell cycle DNA replication; mitotic nuclear cell cycle DNA replication
Parent terms: is a nuclear DNA replication; is a mitotic cell cycle process
Child terms with annotated genes: mitotic DNA replication initiation (5); mitotic DNA replication preinitiation complex assembly (1); DNA strand elongation involved in mitotic DNA replication (1); mitotic pre-replicative complex assembly (1); Okazaki fragment processing involved in mitotic DNA replication (1); DNA synthesis involved in mitotic DNA replication (4); mitotic DNA replication maintenance of fidelity (2); mitotic DNA-templated DNA replication (2)
